# PHCR

Organism: Caenorhabditis elegans
Source: WormBase anatomy annotations

Neuron, striated rootlet in male, possibly sensory in tail spike

Genes expressed here (28):
- eat-4 (Major facilitator superfamily (MFS) profile domain-containing protein;putative vesicular glutamate transporter eat-4): WBPaper00044482; WBPaper00060815
- pezo-1 (Piezo-type mechanosensitive ion channel component 1): WBPaper00062438
- dop-1 (Dopamine receptor 1): WBPaper00006389
- gcy-36 (Soluble guanylate cyclase gcy-36): uncertain, WBPaper00060815
- mab-23 (DM domain-containing protein mab-23): WBPaper00005463
- rcan-1 (Calcipressin-like protein): WBPaper00038232
- lin-41 (Protein lin-41): WBPaper00061922
- ida-1 (Receptor-type tyrosine-protein phosphatase-like ida-1): WBPaper00013484; WBPaper00004433; WBPaper00006469
- ncr-1 (NPC intracellular cholesterol transporter 1 homolog 1): WBPaper00024550
- srab-12 (Serpentine Receptor, class AB (class A-like)): WBPaper00024667
- gnrr-6 (G-protein coupled receptors family 1 profile domain-containing protein): WBPaper00059841
- php-3 (Homeobox protein php-3): WBPaper00060123; WBPaper00062521
- unc-73 (CRAL-TRIO domain-containing protein;DH domain-containing protein;Rho guanine nucleotide exchange factor 26;Triple functional domain protein): WBPaper00003027
- nmgp-1 (Neuronal Membrane GlycoProtein): WBPaper00062210
- unc-86 (Transcription factor unc-86): WBPaper00001357; WBPaper00060123; WBPaper00060815
- srh-127 (Serpentine Receptor, class H): WBPaper00053510
- dkf-1 (Serine/threonine-protein kinase dkf-1): WBPaper00027322
- ptl-1 (Microtubule-associated protein): WBPaper00038232
- flp-11 (SPLDEEDFAPESPLQ-amide): WBPaper00024197
- dmd-3 (Doublesex- and mab-3-related transcription factor dmd-3): WBPaper00055982
- plr-1 (putative E3 ubiquitin-protein ligase plr-1): WBPaper00044679
- ceh-14 (LIM/homeobox protein ceh-14): WBPaper00003981; WBPaper00042307; WBPaper00060123; 1 more
- tmc-1 (Transmembrane channel-like protein 1): WBPaper00046467; WBPaper00064660
- unc-9 (Innexin;Innexin unc-9): WBPaper00034741
- nob-1 (Homeobox protein nob-1): WBPaper00060123; WBPaper00062521
- ahr-1 (Aryl hydrocarbon receptor protein 1): WBPaper00013450
- exc-7 (RRM domain-containing protein): WBPaper00058767
- srv-8 (Serpentine Receptor, class V): WBPaper00053510

Genes expressed here: WBPaper00060123 (15):
ceh-100, ceh-21, ceh-30, ceh-38, ceh-39, ceh-41, ceh-44, ceh-48, ceh-58, ceh-74, ceh-82, ceh-88, ceh-89, lim-7, vab-7

Genes expressed here: WBPaper00060815 (6):
acr-5, dop-6, inx-19, nmr-1, ocr-2, odr-2

Identifier: WBbt:0004118
Parent terms: is a lumbar right ganglion neuron; is a PHC
